Organism: Mus musculus
Source: Gene Ontology annotations
Aspect: cellular component
Evidence codes: IBA biological aspect of ancestor; IEA electronic annotation; ISO sequence orthology; ISS sequence or structural similarity

Genes annotated directly (5):
- Cd28 (CD28 antigen): part of, IEA; ISO PMID:7544393
- Cd80 (CD80 antigen): part of, ISO PMID:7544393
- Ctla4 (cytotoxic T-lymphocyte-associated protein 4): part of, ISO PMID:7544393
- Jam2 (junction adhesion molecule 2): part of, ISS; IBA; ISO
- Jam3 (junction adhesion molecule 3): part of, ISS; IBA; IEA; ISO

Further genes annotated to more specific terms (56):
Tnr Itgb2 Mmrn1 Lamb2 Itgb5 Itgad Plaur Itga6 Glipr1l1 Lgals1 Itgb2l Tnc Nid1 Tspan32 Itgal Itgax Itga2 Izumo1 Itga11 Itgav Itgb8 Itga4 Itga3 Lgals2 Itgam
Lama1 Tnn Emilin1 Itgb6 Lyn Lamb1 Plp1 Lama2 Plau Lamc1 Itga1 Itga8 Nrxn1 Col17a1 Itgb7 Itga10 Pmp22 Emilin2 Itgb3 Itgb1 Itga7 Itga9 Itgb4 Vtn Cttn
Emilin3 Itga2b Itgbl1 Mmrn2 Itgae Itga5

GO term: protein complex involved in cell adhesion
Any protein complex that is capable of carrying out some part of the process of cell adhesion to the cell matrix or to another cell.
Identifier: GO:0098636
Parent terms: is a protein-containing complex
Child terms with annotated genes: integrin complex (33); protein complex involved in cell-cell adhesion (6); protein complex involved in cell-matrix adhesion (18)
